Gene list: YWHAE
Organism: Homo sapiens
Source: Harmonizome dataset Hub Proteins Protein-Protein Interactions
Set type: hub protein
Association: protein-hub protein associations from aggregated protein-protein interaction data
Measurement: association by data aggregation
tyrosine 3-monooxygenase/tryptophan 5-monooxygenase activation protein, epsilon. This gene product belongs to the 14-3-3 family of proteins which mediate signal transduction by binding to phosphoserine-containing proteins. This highly conserved protein family is found in both plants and mammals, and this protein is 100% identical to the mouse ortholog. It interacts with CDC25 phosphatases, RAF1 and IRS1 proteins, suggesting its role in diverse biochemical activities related to signal transduction, such as cell division and regulation of insulin sensitivity. It has also been implicated in the pathogenesis of small cell lung cancer. Two transcript variants, one protein-coding and the other non-protein-coding, have been found for this gene. [provided by RefSeq, Aug 2008] (NCBI Entrez Gene Database, 7531)
Link: http://www.ncbi.nlm.nih.gov/gene/7531

Genes (211):
ADH1B, TAF7, LDHB, HDX, CDKN1B, PCBP1, HSP90AA1, SRRM2, GRB10, CLNS1A, TBC1D3F, EIF3E, TBP, USP43, ENKD1, MST1R, TBK1, GRIN1, CDC25B, RACGAP1, ZNF839, WNK1, YWHAB, ARAF, MAP3K2,
MARK4, PKM, MAP2K1, HDLBP, CDC37, TUBA3E, NUAK1, SPIN1, H2AX, HDAC9, KIF1C, ARHGEF2, IPO8, TLK1, AGXT, DISC1, ATP5F1A, ADH4, PRPSAP2, PAPOLA, TSC1, GPRIN2, RPLP0, SIK3, MAP3K3,
SAMSN1, BAD, TUBB4B, CGNL1, SYN2, RAP1GAP2, RPS3, AANAT, GRAP2, CDK16, KCNK9, SORBS2, IRS2, POLR3H, DNAJA1, RCN2, RIPK3, BEX3, MDM4, ADAM22, ARRB1, RASAL3, PRKCG, NCOR2, ATXN1,
DYRK1A, RBMXL1, MSL2, TAB2, SRC, EGFR, SNCA, HDAC7, MT-CO2, TOP2A, GRIN2B, HDAC4, TAFAZZIN, NDEL1, CALM1, DDX21, GTF2B, MAP3K5, MARK2, KPNB1, KIAA0232, CEP95, SF3B1, HNF1A, ING1,
RAF1, GPI, ADRM1, TAF9, SLC8A3, MYC, SLC8A1, YWHAG, EEF1A2, MAP3K1, ILF2, ITPRID2, SH3BP4, RPL4, RPS8, CALM3, EMD, HIVEP2, KCNK3, RASGRF1, ATP5F1B, STOML2, BRAF, ARRB2, IRAG2,
HDAC5, HSF1, CHAF1A, MAP3K10, PRDX2, HNRNPC, TSC2, MAP3K7, SLC2A4, CDK11B, WWTR1, TPI1, GABARAP, TNFAIP3, REM1, HNRNPA3, ITGB4, PGK1, VIM, KIF23, RICTOR, ALDOA, PHB1, SPINDOC, TKT,
QPCTL, MAP3K6, MAPK7, MYH10, YWHAH, FOXO3, CDC25A, FAN1, RPL6, HNRNPA2B1, SIK1, TGFB1, KCNK15, RUVBL2, RAD52, RBM10, DLG4, CFAP43, PNLIP, KRT18, TFDP2, NPM1, ABL1, RGS3, YWHAQ,
IGF1R, PRPS1, HSP90AB1, GABARAPL2, COPRS, FAM13B, TUT1, KSR1, CDK14, YWHAZ, AKAP13, CASP3, TUBB, BCR, PPM1B, RPGR, SLC8A2, CDC25C, MARK1, TBC1D3, PRPSAP1, IRS1, FSCN1, GABARAPL1, KCNH2,
TMPO, PARD6G, EIF4B, ULK2, RIN1, MARK3, KLC1, PRKACB, CAP2, YWHAE, H4C15
